Organism: Homo sapiens
Source: miEAA, miRTarBase mature

microRNAs (22):
hsa-miR-4484, hsa-miR-942-5p, hsa-miR-190a-3p, hsa-miR-574-5p, hsa-miR-124-3p, hsa-miR-6768-3p, hsa-miR-511-3p, hsa-miR-3163, hsa-miR-34a-5p, hsa-miR-1277-5p, hsa-miR-6867-5p, hsa-miR-130b-5p, hsa-miR-548an, hsa-miR-6809-3p, hsa-miR-192-5p, hsa-miR-96-5p, hsa-miR-335-5p, hsa-miR-6083, hsa-miR-889-3p, hsa-miR-4455, hsa-miR-3614-3p, hsa-miR-5011-5p

microRNA set: CDON
